Disease: Craniosynostosis with Ectopia Lentis
Species: Rattus norvegicus
Database: Rat Genome Database disease ontology annotations
Identifier: DOID:9000218
Parent terms: is a craniosynostosis; is a Ectopia Lentis
Evidence codes: ISO sequence orthology

Genes annotated directly (1):
- Adamtsl4 (ADAMTS-like 4): ISO from ClinVar PMID:20564469
